cervix disease
Rattus norvegicus, Alliance of Genome Resources disease annotations

An uterine disease that is located in the cervix.

Identifier: DOID:2253
Synonyms: cervix diseases; uterine cervical disease; uterine cervical diseases
Parent terms: is a uterine disease
Child terms with annotated genes: cervicitis (1); Uterine Cervical Neoplasms (214)
Evidence codes: IEA electronic annotation

Associated genes (64):
- Adam9 (ADAM metallopeptidase domain 9): marker via orthology, IEA based on ADAM9 (Hsa)
- Birc5 (baculoviral IAP repeat-containing 5): marker via orthology, IEA based on BIRC5 (Hsa) | implicated via orthology, IEA based on BIRC5 (Hsa)
- Ca9 (carbonic anhydrase 9): implicated via orthology, IEA based on CA9 (Hsa)
- Cadm1 (cell adhesion molecule 1): marker via orthology, IEA based on CADM1 (Hsa)
- Ccnd1 (cyclin D1): implicated via orthology, IEA based on CCND1 (Hsa)
- Ccne1 (cyclin E1): marker via orthology, IEA based on CCNE1 (Hsa)
- Ccng1 (cyclin G1): marker via orthology, IEA based on CCNG1 (Hsa)
- Cd44 (CD44 molecule): marker via orthology, IEA based on CD44 (Hsa)
- Cd46 (CD46 molecule): marker via orthology, IEA based on CD46 (Hsa)
- Cd46l1 (CD46 molecule like 1): marker via orthology, IEA based on CD46 (Hsa)
- Cdh1 (cadherin 1): implicated via orthology, IEA based on CDH1 (Hsa)
- Cdk2 (cyclin dependent kinase 2): marker via orthology, IEA based on CDK2 (Hsa)
- Cdk4 (cyclin-dependent kinase 4): implicated via orthology, IEA based on CDK4 (Hsa) | marker via orthology, IEA based on CDK4 (Hsa)
- Cdkn1a (cyclin-dependent kinase inhibitor 1A): marker via orthology, IEA based on CDKN1A (Hsa)
- Cdkn1b (cyclin-dependent kinase inhibitor 1B): marker via orthology, IEA based on CDKN1B (Hsa)
- Cdkn2a (cyclin-dependent kinase inhibitor 2A): marker via orthology, IEA based on CDKN2A (Hsa) | implicated via orthology, IEA based on CDKN2A (Hsa)
- Cdkn2b (cyclin-dependent kinase inhibitor 2B): marker via orthology, IEA based on CDKN2A (Hsa); IEA based on CDKN2A (Hsa), CDKN2B (Hsa) | implicated via orthology, IEA based on CDKN2A (Hsa)
- Chek2 (checkpoint kinase 2): marker via orthology, IEA based on CHEK2 (Hsa)
- Ctnna1 (catenin alpha 1): marker via orthology, IEA based on CTNNA1 (Hsa)
- Ctnnb1 (catenin beta 1): marker via orthology, IEA based on CTNNB1 (Hsa)
- Dnmt1 (DNA methyltransferase 1): marker via orthology, IEA based on DNMT1 (Hsa)
- Dnmt3b (DNA methyltransferase 3 beta): marker via orthology, IEA based on DNMT3B (Hsa) | implicated via orthology, IEA based on DNMT3B (Hsa)
- Egfr (epidermal growth factor receptor): marker via orthology, IEA based on EGFR (Hsa)
- Erbb2 (erb-b2 receptor tyrosine kinase 2): marker via orthology, IEA based on ERBB2 (Hsa)
- Erbb3 (erb-b2 receptor tyrosine kinase 3): marker via orthology, IEA based on ERBB3 (Hsa)
- Erbb4 (erb-b2 receptor tyrosine kinase 4): marker via orthology, IEA based on ERBB4 (Hsa)
- Fancf (FA complementation group F): implicated via orthology, IEA based on FANCF (Hsa)
- Faslg (Fas ligand): marker via orthology, IEA based on FASLG (Hsa)
- Fgfr2 (fibroblast growth factor receptor 2): marker via orthology, IEA based on FGFR2 (Hsa)
- Fgfr3 (fibroblast growth factor receptor 3): implicated via orthology, IEA based on FGFR3 (Hsa)
- Fhit (fragile histidine triad diadenosine triphosphatase): implicated via orthology, IEA based on FHIT (Hsa)
- Flt1 (Fms related receptor tyrosine kinase 1): marker via orthology, IEA based on FLT1 (Hsa)
- Hdac1 (histone deacetylase 1): marker via orthology, IEA based on HDAC1 (Hsa)
- Hdac1l (histone deacetylase 1-like): marker via orthology, IEA based on HDAC1 (Hsa)
- Hdac2 (histone deacetylase 2): marker via orthology, IEA based on HDAC2 (Hsa)
- Hdac6 (histone deacetylase 6): marker via orthology, IEA based on HDAC6 (Hsa)
- Hras (HRas proto-oncogene, GTPase): marker via orthology, IEA based on HRAS (Hsa)
- Hrasl1 (HRas proto-oncogene, GTPase like 1): marker via orthology, IEA based on HRAS (Hsa)
- Igfbp3 (insulin-like growth factor binding protein 3): marker via orthology, IEA based on IGFBP3 (Hsa)
- Kdr (kinase insert domain receptor): marker via orthology, IEA based on KDR (Hsa)
- Kras (KRAS proto-oncogene, GTPase): implicated via orthology, IEA based on KRAS (Hsa)
- Mgp (matrix Gla protein): marker via orthology, IEA based on MGP (Hsa)
- Mlh1 (mutL homolog 1): marker via orthology, IEA based on MLH1 (Hsa)
- Mmp2 (matrix metallopeptidase 2): marker via orthology, IEA based on MMP2 (Hsa)
- Msh2 (mutS homolog 2): marker via orthology, IEA based on MSH2 (Hsa)
- Phb1 (prohibitin 1): marker via orthology, IEA based on PHB1 (Hsa)
- Phb1l2 (prohibitin 1 like 2): marker via orthology, IEA based on PHB1 (Hsa)
- Pten (phosphatase and tensin homolog): marker via orthology, IEA based on PTEN (Hsa)
- Ptgs2 (prostaglandin-endoperoxide synthase 2): marker via orthology, IEA based on PTGS2 (Hsa)
- Rela (RELA proto-oncogene, NF-kB subunit): marker via orthology, IEA based on RELA (Hsa)
- RT1-Db1 (RT1 class II, locus Db1): implicated via orthology, IEA based on HLA-DRB1 (Hsa)
- RT1-Db2 (RT1 class II, locus Db2): implicated via orthology, IEA based on HLA-DRB1 (Hsa)
- Skp2 (S-phase kinase associated protein 2): implicated via orthology, IEA based on SKP2 (Hsa) | marker via orthology, IEA based on SKP2 (Hsa)
- St14 (ST14 transmembrane serine protease matriptase): marker via orthology, IEA based on ST14 (Hsa)
- Stat3 (signal transducer and activator of transcription 3): marker via orthology, IEA based on STAT3 (Hsa)
- Terc (telomerase RNA component): implicated via orthology, IEA based on TERC (Hsa)
- Tert (telomerase reverse transcriptase): marker via orthology, IEA based on TERT (Hsa)
- Thrb (thyroid hormone receptor beta): implicated via orthology, IEA based on THRB (Hsa)
- Timp3 (TIMP metallopeptidase inhibitor 3): implicated via orthology, IEA based on TIMP3 (Hsa)
- Top2a (DNA topoisomerase II alpha): marker via orthology, IEA based on TOP2A (Hsa)
- Tp73 (tumor protein p73): marker via orthology, IEA based on TP73 (Hsa)
- Tspan1 (tetraspanin 1): marker via orthology, IEA based on TSPAN1 (Hsa)
- Vegfa (vascular endothelial growth factor A): marker via orthology, IEA based on VEGFA (Hsa)
- Xiap (X-linked inhibitor of apoptosis): marker via orthology, IEA based on XIAP (Hsa)

Further genes annotated to more specific terms (168):
Adar, Ang, Ang2, Apex1, Bag1, Bak1, Bax, Bax-ps2, Bcl2, Bcl2l1, Birc2, Brca1, Brip1, Bsg, Casp3, Ccl20, Ccl22, Ccnb1, Ccnd3, Ccr4, Cd274, Cd55, Cd82, Cd9, Cdc25a,
Cdc25c, Cdh13, Cdk1, Cib1, Csf1r, Ctla4, Cxcr4, Dlg1, Ebag9, Efemp2, Erap1, Fanca, Fgf7, Fos, Fosl1, Foxp3, Gstm1, Gstm2, Gstt1, H19, H2-m10.6l, Hnrnpc, Hoxb13, Hsc70-ps1, Hspa8,
Hspa8-ps23, Ifna12l, Ifna4, Ifna4l1, Ifna5, Igf1r, Il10, Il12b, Il1b, Il1rl1, Il2, Il21, Il4, Il6, Il7, Insr, Insrr, Kdm3a, Kir3dl1, Klrk1, Kmt2a, Kmt2e, LOC120103158, LOC120103159, LOC120103160,
LOC120103161, LOC120103162, Map2k3, Map2k6, Mdc1, Med4, Mgmt, Mir152, Mir20a, Mir21, Mir31, Mmp1, Mmp13, Mmp1b, Mthfr, Mx1, Mx2, Myd88, Ncr1, Ndufs6, Ndufs6-ps1, Nlrp1a, Nlrp1b, Nlrp3, Notch1,
Notch2, Notch3, Nras, Pdcd1, Pdpn, Pgm3, Prkn, Ptgs1, Ptk2, Ptpn11, Ptpn6, Rassf1, Rb1, Rhoh, RT1-A1, RT1-A2, RT1-B, RT1-Bb, RT1-CE1, RT1-CE11, RT1-CE14, RT1-CE16, RT1-CE2, RT1-Hb-ps1, RT1-M10-ps4,
RT1-M2, RT1-S3, Serpinf1, Sf3b4, Smad2, Smad3, Smad4, Sos1, Spag5, Sparc, Spink1, Spink1l, Srsf1, Stk11, Tap1, Tap2, Tff1, Tfrc, Tgfb1, Timp2, Timp4, Tk1, Tlr2, Tlr3, Tlr4,
Tlr7, Tlr8, Tlr9, Tmbim6, Tmc6, Tmc8, Tnf, Tnfrsf10b, Tnfrsf18, Tnfrsf4, Tnfsf4, Tp53, Tp63, Tsg101, Tymp, Ube3a, Xrcc1, Zfhx3
